atopic dermatitis 2
Homo sapiens, Alliance of Genome Resources disease annotations

An atopic dermatitis conferred by variation in the FLG gene on chromosome 1q21.

Identifier: DOID:0110098
Synonyms: ATOD2
Parent terms: is a atopic dermatitis
Evidence codes: IAGP association of genotype and phenotype

Associated genes (1):
- FLG (filaggrin): implicated, IAGP
